Organism: Homo sapiens
Source: ChEA3 tissue library, endocrine glands
Content: genes co-expressed with the factor in samples of this tissue

Co-expressed genes (300):
FUT4, UBE2Q2P2, SENP8, KIF27, SLC71A3P, LRRC74B, RP11-108M9.5, TPTE2P6, NFATC3, FILIP1, LRRC77P, DCDC1, IFT38, FBXO27, ANKRD20A3P, VDAC1P8, SMIM26, FRRS1L, ZNF550, RP11-113D6.10, MISFA, RP11-763B22.3, MRPS31P5, NDUFV2P1, FBXO24,
GLUD2, FER1L5, AC008132.13, SNUPN, NIM1K, RP3-461F17.3, DHRS4, PRR4, DNAAF4, BRI3BP, NYAP2, RPSAP36, MRLN, ZBTB35, RP11-308D16.2, GTF2H2, LRRC7, ACTR3B, ZNF761, TPTE2P1, RP4-614O4.11, RP11-574K11.31, RPL23AP87, LAP3, DET1,
ADRB3, DPY19L4, DNAJB13, RP11-484L7.2, RP11-451G4.2, ART4, PLA2G15, GIPR, NEGR1, PRR34, TZMP1, ADCY2, DDIT4L, BMS1P7, ANKRD20A17P, PSME2P2, ANKFN1, SRP54-AS1, BP-2189O9.2, PDXDC2P, OR51E2, RIOX1, TUBA3E, ZNF605, ATG9B,
SERHL2, IDI2, ADAT1, ZNF518A, GAN, EPPIN, PTGIR, PIGBOS1, VPS11, IL2RA, GTF2H2C, ZC3H10, SAA2, TPTE, BMS1P17, ADH1A, H2BC1, RBFA, UCHL3, UBXN8, CCDC180, RP11-504P24.3, GSDMA, PMM2, SUGT1P3,
SLC2A4, DCP1A, DEPDC4, AC010980.2, SPIB, RP11-574E24.3, DMAC2L, TTC6, ATF7, NKX6-2, RPL15P2, GLUD1P2, FAM86B3P, RGS9, GFOD3P, CASP8AP2, CSTL1, CCPG1, RCL1, CWF19L1, C10orf67, SUGT1, BMS1P4, SMURF2P1, CEP164P1,
PDZK1P1, CDR1, RP11-597D13.7, TMEM231, SLC30A5, DNAJB8, HAPSTR1, ANKRD18CP, ROCK1P1, CD33, ZNF490, NBPF11, STRC, MMP12, SEPTIN14P19, LILRB1, MRPL36, TAOK1, LDC1P, TUBA3C, ZNF442, ADAD2, LCTL, MYOM3, CTD-2331H12.8,
PDPK2P, CR848007.2, RP11-1223D19.1, SYNE4, GRIP2, RP11-324H7.1, H3-4, PFN1P4, SEC22B, ANTXRLP1, PDZK1, HSFY2, RP1-37E16.12, LASP1NB, SMIM2, RP11-815N9.2, RP11-1223D19.2, RP11-206L10.8, C16orf82, CHIAP2, CH17-472G23.1, RP11-104H15.12, PKD2L2, ADAM7, CLDN34,
MBL1P, ACYP2, RP11-794P6.2, AC092835.2, NDUFV2, CTD-2547E10.6, NKAP, TP53TG3, LMO7DN, CATSPERG, RNY4P13, RP11-458D21.5, SLC25A24P1, BOD1L2, MGAM2, MRPL35P3, CXorf51B, RP11-322N21.2, FAM236A, DEFB109B, MCMDC2, RP11-111M22.2, SENP7, PPP1R2B, AP4B1,
RP11-403I13.4, BP-2171C21.2, RP5-937E21.8, RP11-553K23.2, RP11-885B4.2, RP11-403I13.9, KIZ, RP11-55J15.2, KCNN3, RP11-368M16.7, PPP1R2P1, CALML3, AMER3, DEFB109D, XX-FW81066F1.2, SEM1, HCG27, CCDC179, AC096579.13, RP11-303G3.6, NBPF5P, ENPP7P3, RP11-382B18.5, OR10R3P, SCAMP1,
CD99P1, RP1-172N19.1, TRIM73, RP11-249L12.1, ANKRD62P1, TSSK1B, AC009120.3, DEFB109A, RP11-84A14.6, RP11-23J9.6, OR2C3, RP11-402G3.3, GS1-259H13.13, RPS3AP34, MYL6B, ADIPOQ, DDN, APOBEC3F, METTL17, RP11-213G2.1, MRPS31P4, UGT2B17, HMGB1P35, SAA2-SAA4, RNASE11,
RP5-905H7.10, GBP6, AP003419.11, RP11-15B24.3, BMS1P21, FTCDNL1, TUBA3D, ANKS4B, RP11-369J21.13, RP11-343C2.7, PRIM2, ZNF705A, ENPP7P1, RP11-96L14.8, ATXN3L, TRBV27, RP11-402G3.5, CTD-2285G11.1, RP11-495P10.10, NKAPP1, SPINK7, CATSPERZ, ENPP7P4, ZNF141, NBPF1,
DCAF8L2, ACOT6, NBPF4, RP11-262H14.11, TRGV2, RP11-15B24.5, ALG1L2, RP13-33H18.1, PRSS51, BMS1P3, XXBAC-BPG32J3.20, ADAM5, RPSAP65, PPP1R2P2, CTD-2313N18.7, RP11-756A22.7, TRIM72, TRPC5OS, TEX12, PPP2R2D, RPL23AP51, RP11-23J9.7, RP11-508N22.9, TAMM41, RPS21P4

Transcription factor: ZNF813 (zinc finger protein 813)
